Pathway: PID_VEGF_VEGFR_PATHWAY
Species: Rattus norvegicus
Database: MSigDB C2, Enrichment Map gene sets
Note: members projected from human orthologs

Genes (8):
- Flt1 (Fms related receptor tyrosine kinase 1)
- Flt4 (Fms related receptor tyrosine kinase 4)
- Nrp1 (neuropilin 1)
- Nrp2 (neuropilin 2)
- Pgf (placental growth factor)
- Vegfa (vascular endothelial growth factor A)
- Vegfc (vascular endothelial growth factor C)
- Vegfd (vascular endothelial growth factor D)
